WWOX
Homo sapiens, Harmonizome dataset Pathway Commons Protein-Protein Interactions

WW domain containing oxidoreductase. This gene encodes a member of the short-chain dehydrogenases/reductases (SDR) protein family. This gene spans the FRA16D common chromosomal fragile site and appears to function as a tumor suppressor gene. Expression of the encoded protein is able to induce apoptosis, while defects in this gene are associated with multiple types of cancer. Disruption of this gene is also associated with autosomal recessive spinocerebellar ataxia 12. Disruption of a similar gene in mouse results in impaired steroidogenesis, additionally suggesting a metabolic function for the protein. Alternative splicing results in multiple transcript variants. [provided by RefSeq, May 2014] (NCBI Entrez Gene Database, 51741)

Link: http://www.ncbi.nlm.nih.gov/gene/51741
Set type: interacting protein
Association: protein-protein associations from low-throughput or high-throughput protein-protein interaction data
Measurement: association by data aggregation

Genes (245):
A2ML1, ACIN1, ACLY, ALDH3A1, AMOT, AMOTL1, ANXA1, ANXA2, APBB1, ATAD3A, ATN1, ATP2A1, ATXN2, BAIAP2, BCL9, CAD, CANX, CAPZA1, CCT2, CCT6A, CCT7, CDC5L, CEP164, COIL, CPSF1,
CPSF2, CPSF3, CPSF6, CPSF7, CRNN, CSDE1, CSNK2A1, CSNK2A2, CSTF2, CSTF3, CYFIP1, CYFIP2, DAZAP1, DCAF7, DCTPP1, DDX1, DDX17, DDX21, DDX39B, DDX3Y, DDX6, DHX15, DHX30, DHX36, DHX9,
DIAPH1, DIAPH3, DIDO1, DKC1, DOCK7, DRG1, DROSHA, DSG3, DSP, DVL1, DVL2, DVL3, EDC4, EIF3A, EIF4A3, ELAVL1, ENAH, ENO1, ENTREP3, ERBB4, ESS2, EZR, FARSA, FBRS, FIP1L1,
FUS, GABARAPL2, GAS7, GEMIN5, H2AC19, H2AZ1, HADHA, HDLBP, HNRNPA3, HNRNPCL1, HNRNPF, HNRNPH3, HNRNPK, HNRNPR, HNRNPU, HNRNPUL1, HSD17B10, HSPA1B, HSPA4, HSPA8, HSPB1, IGF2BP1, IGF2BP2, IGF2BP3, IK,
INPPL1, IQSEC1, ITCH, IVL, JPT2, JUP, KDM3B, KHSRP, KIF2A, KRT4, KRT75, LACRT, LCN1, LITAF, LMNA, LONP2, LSM4, LUC7L3, LZTS2, MAPK8, MATR3, MDM2, MIA3, MPDZ, MYH1,
MYH4, MYH7, NEDD4, NHSL3, NOLC1, NONO, NOP56, NOSIP, NUDT21, OGT, OTUD7B, P3H1, P4HA1, PABPC1, PABPC3, PABPC4, PAICS, PALS1, PATL1, PDCD7, PGD, PIN1, PKLR, PLEKHA5, POLR2A,
POLR2B, POLR2C, POLR2E, POLR2G, PPIB, PPP1CA, PQBP1, PRDX5, PREB, PRMT5, PRPF3, PRPF31, PRPF40A, PRPF8, PRRC2A, PTPN14, RADX, RAPGEF2, RARA, RBM39, RBMX, RC3H1, RPAP3, RPL30, RPL6,
RPRD1A, RPRD1B, RPRD2, SCAF4, SCAF8, SCGB2A1, SEC23A, SEC23IP, SEC24C, SERPINB3, SERPINB5, SF3A1, SF3A2, SF3A3, SF3B1, SF3B2, SF3B3, SFPQ, SHISA5, SLC4A1AP, SMAD1, SMARCA4, SMARCC1, SMARCE1, SMN2,
SMURF1, SNRNP200, SNRPD1, SNRPD2, SNRPD3, SPART, SRC, SRPK1, SRSF10, SRSF3, SYMPK, TARDBP, TCERG1, TDRD3, TGFBR1, TGM3, THOC6, THRAP3, TNK2, TOE1, TP53, TP63, TP73, U2SURP, UBAP2,
UBB, UBC, USP39, USP6NL, WASL, WBP1, WBP2, WBP4, WDR33, WDR77, WDR91, WIPF2, XAB2, XRN2, YAP1, YLPM1, YWHAZ, ZG16B, ZMAT5, ZNF598
